Organism: Homo sapiens
Source: Gene Ontology annotations
Aspect: cellular component
Evidence codes: IBA biological aspect of ancestor; IDA direct assay

Genes annotated directly (8):
- APOA1 (apolipoprotein A1): part of, IDA PMID:16682745
- APOA2 (apolipoprotein A2): part of, IDA PMID:16682745; IBA
- APOC2 (apolipoprotein C2): part of, IDA PMID:16682745; IBA
- APOC3 (apolipoprotein C3): part of, IDA PMID:17438339; IBA
- APOM (apolipoprotein M): part of, IDA PMID:16682745
- CLU (clusterin): part of, IDA PMID:16682745
- HPR (haptoglobin-related protein): part of, IDA PMID:16682745
- PON1 (paraoxonase 1): part of, IDA PMID:16682745

GO term: spherical high-density lipoprotein particle
A mature high-density lipoprotein (HDL) particle, converted from discoidal HDL particles following the esterification of cholesterol in the particle by phosphatidylcholine-sterol O-acyltransferase (lecithin cholesterol acyltransferase; LCAT).
Identifier: GO:0034366
Synonyms: mature HDL; mature high-density lipoprotein particle; spherical HDL
Parent terms: is a high-density lipoprotein particle
